# Epilepsy (part 1 of 2)

Organism: Homo sapiens
Source: Harmonizome dataset DISEASES Text-mining Gene-Disease Association Evidence Scores 2025
Set type: disease
Association: gene-disease associations from automated text-mining of biomedical literature
Measurement: association by text-mining

A brain disorder characterized by episodes of abnormally increased neuronal discharge resulting in transient episodes of sensory or motor neurological dysfunction, or psychic dysfunction. These episodes may or may not be associated with loss of consciousness or convulsions.. A disorder characterized by recurrent episodes of paroxysmal brain dysfunction due to a sudden, disorderly, and excessive neuronal discharge. Epilepsy classification systems are generally based upon: (1) clinical features of the seizure episodes (e.g., motor seizure), (2) etiology (e.g., post-traumatic), (3) anatomic site of seizure origin (e.g., frontal lobe seizure), (4) tendency to spread to other structures in the brain, and (5) temporal patterns (e.g., nocturnal epilepsy) (MeSH).|A disorder characterized by recurrent seizures (Experimental Factor Ontology, EFO_0000474)

Genes (4474):
SCN1A, KCNQ2, SCN2A, PVALB, SCN8A, BDNF, KCNQ3, CDKL5, PCDH19, LGI1, SLC12A5, GRIN2A, STXBP1, RBFOX3, GRIN2B, CNTNAP2, KCNT1, GABRG2, KCNA1, MECP2, TSC2, DEPDC5, GFAP, NHLRC1, SCN1B,
SLC1A2, SLC6A1, PRRT2, MTOR, CACNA1A, IL1B, PCDH10, EPM2A, GRIA1, GABRA1, GAD1, SV2A, SLC12A2, GAD2, GABRB3, DLG4, KCNA3, FMR1, KCNJ10, SCN3A, GRIA2, RELN, CACNA1H, KCNA2, IL6,
CHRNA4, APP, NRXN1, SLC1A3, NPY, EFHC1, DCX, POMC, GPHN, CA4, POLG, CALB1, ALB, AIF1, SHANK3, TNF, SCN9A, GRM5, SYN1, SLC17A7, UBE3A, SLC32A1, FOS, INS, CSTB,
TSC1, NTRK2, SST, KCNC1, CACNA1G, FOXG1, S100B, AKT1, SLC2A1, CREB1, TBC1D24, GRIN1, GRIK1, KCNB1, GABRD, CHRNB2, SYNGAP1, NPRL3, KCND2, KCNQ5, TRPV1, SNCA, CASP3, ATP1A2, SCN5A,
CACNA1I, APOE, ADK, PNPO, GRIK2, HTR1A, NRXN2, GPR55, NES, ACHE, CALB2, CAMK2A, NGF, GAPDH, SLC1A1, ACTB, CALM3, KCNMA1, SCN4A, CNR1, MAPT, SYN2, GRIN2D, GRIA4, GRM1,
ARHGEF9, ARX, CACNA1C, ADAM22, CALML6, CALML4, NPRL2, CALML3, NLGN3, CALML5, PXDN, MAOB, PXDNL, GABRA5, CACNA1B, CYP2C19, PIK3CA, SCN11A, CHRNA2, SLC6A11, CYP2C9, ALDH5A1, GNAO1, CACNB4, GDNF,
KCNQ1, ABCB1, DNAH8, SYP, ALDH7A1, GLUL, KCTD7, GAL, PPIG, PIK3CG, NAV1, NLGN4X, IL10, AMPH, IQSEC2, CYP3A4, SYN3, ATP1A3, PIK3CB, SLC6A13, SLC9A6, NLGN2, PIK3CD, TLR4, KCNJ11,
HDAC9, SAMD12, NLGN1, SLC6A3, CLN6, BIN1, STX1B, SLC17A6, RBFOX1, GRIA3, MAOA, GRIN2C, GJD2, SHANK2, OLIG2, SNAP25, SLC6A8, TH, CRP, PDYN, GABRB2, ENO2, CLN8, TBR1, IFNG,
PTGS2, PSEN1, CACNA1E, SLC6A4, CHD8, KCNQ4, PTEN, CACNG2, BCL2, EMX1, SLC35A2, GSK3B, MAP2, CA1, CCL2, OXT, CKB, SYT1, DNM1, TSPO, CKMT1B, GABRA2, MBP, CKM, PLPBP,
HTT, PAX6, CKMT2, MOG, CLN3, SZT2, KARS1, CDK5, CYFIP1, KCNH2, SCN10A, REST, GJA1, IGF1, CYCS, PPT1, FGF2, TGFB1, ABCC8, SLC30A3, IL1A, PRKACG, PRKACA, PRKACB, JUN,
TAC1, CAV3, ALG13, BACE1, SPTAN1, HMGB1, GRM2, RHEB, DRD2, FLNA, EARS2, DPP6, CLCN2, HOMER1, GABBR2, DISC1, PNMA2, CD4, GABRG3, PANX1, SOD1, BCHE, HTR2A, TP53, FXR2,
GRIK5, ADAM23, HCRT, CRH, GRIN3A, CA2, MMP9, MAPK3, NEFL, NF1, CLDN5, GPT, CLN5, TUBA1A, ABAT, SLC9A7, SRPX2, DPP10, GAMT, CASP1, FOXP2, GPX7, GPX8, SLC25A22, GPX3,
GSR, GPX6, GPX2, GPX5, GABRB1, SLC6A12, TARDBP, ANK3, SHANK1, IDH1, ATXN10, CACNA1D, FXR1, LGI2, EGF, NEXMIF, ADORA2A, ADORA1, GABRA4, KCND3, GRM7, SIRT1, NIPA1, PPARG, FAAH,
KCNC2, DPYSL2, CTNNB1, SLC13A5, PAFAH1B1, ELP4, CD8A, MEF2C, CNTN2, VAMP2, NFKB1, HMOX1, WDR45, SLC6A5, RASA1, NEUROG2, BAX, NPAS4, CHAT, KCNK2, LHX6, BCL11B, KCNJ6, AUTS2, HTR2C,
TRIM8, GRM3, CACNA2D2, PRICKLE1, SOX2, PEX5L, CYP2D6, COMT, ACE, TRPA1, KCNC3, KCNJ2, SCN4B, SRC, KRT76, SHH, GRM4, DPYSL5, CX3CR1, UGT2B7, GRIK4, DLX2, NEUROD1, IL1R1, NIPA2,
TJP1, ITPR1, STAT3, PLCB1, IL18, KCNJ3, GJB6, PLAT, FUS, MBD5, OCLN, HTR3A, CXCL8, SLC1A6, DLX5, ADAM28, KCNA4, LEP, RPS6KB1, CACNA2D1, NFE2L2, SOX1, IL4, CCK, GAP43,
ADGRV1, TREM2, PCDH11X, VIP, RHOA, GOSR2, RIC8B, C9orf72, HSPA4, H3-3B, NOS1, GLRA1, PRKN, NTF3, KCNAB1, HCN4, MTHFR, CA12, KCNK9, CD68, RARS2, PICK1, HRH3, KCNT2, HIF1A,
AKT3, MGLL, TPP1, IL2, DLG3, ADSL, IL17A, SCN2B, SYNJ1, H3C12, HDAC1, PSEN2, ABCG2, SV2B, GCG, ARFGEF2, TWNK, ATN1, KIF1A, GNAQ, GHRL, ARC, IGLON5, TUBGCP5, H3-4,
OPRM1, H3C13, CHD2, H3-5, TRPV4, ANK2, CYP2B6, GRM8, PINK1, RYR2, ACE2, SDF4, DNM1L, SATB2, OTUD7A, PRNP, CELF4, CPZ, SLC25A12, KCNH1, GALR2, PIK3C3, FGF13, CACNA1S, TUBB3,
SPAST, EPRS1, GABBR1, STX1A, SV2C, DNAJC5, KCTD13, DYRK1A, KCNAB2, NTRK1, FARS2, WWOX, SLC4A10, MAF, CA7, CYP1A2, ASCL1, NFKBIZ, KCNJ16, NLRP3, MFSD8, CAV2, DYNC1H1, BRAT1, DLG2,
MYC, DMD, EPO, DLX1, PTH, DBH, HDAC2, SPG7, HLA-B, CX3CL1, NLGN4Y, GABRA3, FYN, TUBB2B, WDR62, CUX1, DAGLA, NDE1, EGFR, SLC1A7, RHO, CAMK4, KCNJ9, CDH17, PRL,
CCL3, SLC12A6, GALR1, PPARGC1A, MAP1B, NRXN3, LGALS4, PLAAT5, CNTNAP1, FN1, PIGA, CYFIP2, FGF17, CACNG8, GRIN3B, AVP, ITGAM, SMAD9, NPY2R, SIGMAR1, ICAM1, IDH2, SLC9A9, TBC1D7, TRPM8,
GRIK3, GLRB, ABCC2, FGF8, CDC42, CAV1, ATP12A, CYP24A1, CFL1, PARK7, ATP4A, EOMES, GABRA6, P2RY12, KCNC4, CA5A, SLC6A2, LGI4, RPS6, BCAN, TBP, CXCL10, KCNE1, TRPV2, DRD1,
DDC, NUS1, CNTF, DAG1, HTR1B, DHDDS, PNKP, F2, COQ8A, SERPINI1, SEMA3A, MRPS7, EGR1, OSTF1, SERPINA6, RAPGEF2, PLEK2, SLC18A2, DNMT1, RPTOR, PLEK, SCN3B, CA14, LRP8, MTMR10,
RABIF, LRRK2, LAMA2, HCN3, TGM6, CA13, CFL2, ADGRG1, KCNA6, COL4A1, NALCN, PIGO, CP, NTF4, NRG1, ITPR3, ALDH1L1, NRCAM, AFG3L2, GREM1, CLCN4, APEX2, BECN1, CTSD, RAB39B,
FGF14, CNKSR2, IGFBP2, TBL1X, KCNK4, NR3C1, SPTBN4, RORB, ADAR, EFNA5, IFNB1, GATM, RHOBTB2, VCAM1, NEDD4L, CA8, SPG11, KCNMB4, NPC1, KNG1, REN, UGT1A4, DARS2, SMC1A, GLRA2,
CACNG3, LOX, SCARB2, KRIT1, AGT, EIF4E, NFASC, KCNK18, ANKRD11, NR4A2, CA3, FGF22, PDXK, CACNA1F, ATXN7, CASP9, DNTT, KCNN2, PLP1, CSN3, ACO2, FGF4, RYR1, CA5B, DAB1,
KCNK10, PGAP2, NKX2-1, MAG, HCN1, VDAC1, IRF2BPL, VIM, KIF5C, MFN2, NTNG2, PNKD, PRICKLE2, SCN7A, HNRNPU, NCAM1, FGF7, FGF20, TLR2, FGF12, FGF9, PPARA, MGMT, OXTR, CCL5,
CAMK2G, GABRG1, EEF1A2, CSF1R, FGF10, ABCC1, FOSB, FGF5, PIGV, ESR1, PURA, FGF6, THY1, CNTN4, SOD2, FGF16, FGF18, SPTBN2, CYP46A1, ERBB4, ATP13A2, PTPRC, HEPACAM, VPS13A, CDH2,
ASAH1, ARRB2, CANX, KDM5C, GYS1, STK39, FGF3, KCNJ8, UCP2, EHMT1, BRAF, TRH, L1CAM, P2RX4, UNC13B, CPLX1, KCND1, CTSS, QARS1, KANSL1, PIGT, STARD7, SMN1, NAPEPLD, ATRX,
KCNK3, ZEB2, CCM2, PPP2R5D, SYNPR, HTR2B, SNRPN, ASIC2, KCNH5, CNTNAP4, ADARB1, CD34, PDXP, CUX2, TRPC3, CLU, GRID2, IER3IP1, NR1I2, TMEM119, ARID1B, SLC12A4, NEFH, F3, SLC16A1,
GJB1, STRADA, SLC12A1, GNB1, TUBG1, CA6, SLC4A4, TUBB2A, PTPRZ1, CYBB, LRTOMT, ADA, MYT1L, PRKCG, TFAM, CLCN1, CNP, HSPA5, AARS1, BCL2L1, VARS1, TFRC, SMN2, SLC17A8, PPP1R3C,
ATXN2, EDN1, ARRB1, TRPM3, GPT2, FABP7, ADNP, CACNB2, CCL4, CYP3A5, NGFR, EIF2AK3, SLC19A3, UCHL1, MYD88, IFNA1, DLG1, POU3F2, SLC18A3, GPR18, ST3GAL5, RPS6KB2, KCNB2, ALPL, SYT2,
PC, LAMP1, OPHN1, CNR2, KCNV2, NOS3, OTX2, NARS2, HSP90AA1, FEZF2, VLDLR, TRPC4, TUBB4A, PACS1, CARS2, LIMK1, SURF1, ATXN1, FXN, SLC9A1, NPC2, TRPC1, BRD2, PPP1R1B, POLG2,
ELFN1, IL13, SGCE, GJB2, RTN4, MYH14, CTSB, CAMK2B, RIMS1, FOLR1, VWF, INSR, CREBBP, EGR3, PTCHD1, NEUROD2, HSP90AB1, ASIC3, CSF2, KPTN, SEZ6L2, PUM2, CNTN6, ERVW-1, VRK2,
ITK, ST3GAL3, KCNN4, ROGDI, SLC2A3, P2RX1, FIG4, NDEL1, PHGDH, KEAP1, HDAC3, TRPM1, GRN, HTR1D, TRMU, TNFRSF1A, ZIC4, CA9, DLGAP1, P2RX2, ATXN3, PDGFRB, CXCL12, CHRFAM7A, TRIT1,
CYREN, ADARB2, DICER1, CS, KCNN3, GRM6, EP300, KCNIP2, PIGM, KCNJ4, P2RX7, SHBG, CCR2, ADAM11, YWHAG, PIGL, CD44, IL1RN, PDCD10, C3, AGER, CXCR4, PIK3C2A, CFTR, CPA6,
KCNMB3, NTS, PCDH7, SQSTM1, GLUD1, RBFOX2, ATP7A, MMP2, TRPM7, FOXO3, GBE1, GLB1, DOC2A, P4HB, ANK1, TOR1A, SLC7A11, ABHD6, SLCO6A1, SIRT3, ARHGAP32, GABARAP, RAB11A, TMEM11, AFF2,
FRRS1L, UBA5, PYGM, PLXNA2, UGT1A6, ADAM10, KLF4, NTNG1, PIGW, NFKBIA, ASPM, LRRC8A, TXN, CHD7, UNC80, HDAC4, PYGB, KCNIP1, TSPAN16, DOCK7, HMGCR, HRH1, KCNK1, KCNIP3, KIF5A,
CYP2A6, CASR, SLC29A1, P2RX3, POU5F1, EMX2, EIF4EBP1, MAPK8, PECAM1, PDHA1, TRPC5, GSX2, GPRIN2, XDH, MMUT, COQ4, GALC, MAPK1, PLPPR4, CASP8, NOTCH3, POTEF, UGT1A9, NCDN, IDO1,
KCNE2, UNC13A, FOXP1, AGRN, CLCN3, LGI3, TPM3, IL1RAPL1, TSEN54, ULK1, PENK, SLC4A3, MTR, TBX1, GPR39, RICTOR, CDH9, PYGL, PSAP, NEUROD6, CLCN6, BCKDK, ARHGAP11B, VAMP1, ANXA5,
GPR3, CYP2C8, AARS2, SPARCL1, CBS, YWHAQ, NR2F1, SRR, HPRT1, ELP2, ELAVL3, SACS, TRPC6, JAK2, TLR3, MAGEL2, FGFR1, ADRB2, ADCY5, GALR3, CUL3, MAGI2, CTRL, DLGAP2, RGS4,
DBN1, NBEA, PIGQ, L2HGDH, OLIG1, SLC16A2, ATP6V1A, EFNB2, CXCL1, DNMT3A, KCNV1, DRD4, WNK3, TRPM4, ACAN, ERVFRD-1, PCDH12, NOS2, ERV3-1, SEMA3F, ASTN2, GJC2, VARS2, SETD5, FIS1,
PER2, DGUOK, SUOX, EFNB3, LMOD1, CASK, BTD, MMACHC, ERMARD, ZDHHC9, PRKCA, ARG1, ZBTB18, NRGN, NTRK3, VCP, MMP3, MPO, GTPBP3, P2RY6, NPTX2, RAB3A, GLDC, GPX4, PDGFRA,
SUCLA2, NCAN, NTN1, EFHC2, CDH8, NLRP1, DNAJC6, TBCK, PLG, YWHAE, ALDH4A1, LRRC8B, TAOK2, CSF3, TIMP1, SLC6A6, HECW2, IL5, PAH, PMM2, TFEB, KCNN1, AP4B1, ALG6, ADCYAP1,
LRP1, KCNMB1, EFNB1, SLC4A8, KCNJ5, ELAVL4, RAB5A, DSCAM, CRHR1, EPHA4, MCU, DNER, NECAP1, YEATS2, PARP1, MOCS2, GPR6, CACNA2D3, TTR, EPHX1, MARCHF6, ATP10A, TRPV3, SLC16A7, ATG5,
KDR, HLA-A, SDHA, CSNK2B, CEBPD, HGFAC, COL4A2, PCDH9, PIGN, GRIP1, P2RY2, SMARCA2, PNOC, RTN4R, RYR3, TACR1, TRIM32, DLX6, HSPB1, AP4M1, HSPA8, NOTCH1, MFF, CD200, SIK1,
PLA2G6, EGR2, HSPB3, CHRM1, WASF1, NQO1, CDH5, GNRH1, PACS2, SLC12A7, MPV17, ITPR2, BEST1, MB, TNRC6A, C4A, EIF2S3, CLOCK, MAP2K1, PLCG1, ARF6, EGR4, KCNJ1, ABCC5, HCAR2,
AP4E1, SETD1A, SCARB1, ITFG2, QDPR, IRAK1, PPP1R9B, SETD1B, KAT2B, RCOR1, TRPM6, CCND1, B3GAT2, PDE10A, CD36, TPH2, TOMM20, COQ2, SORL1, PIK3R2, VIPR2, EML1, CYP2E1, SNX27, DLGAP3,
ACO1, FOXO1, SOX10, H4C6, TUBA8, AGO2, LRRC8D, P2RY13, ATG7, ZNF804A, NT5E, ALG1, CPT2, NEFM, NDUFS4, PPP2R2B, CYP27A1, CTNND2, ATP6AP2, ADIPOQ, MCHR1, NSD1, MLST8, OXCT1, ATM,
MFN1, ATF6, MFSD2A, TTN, SEMA6B, ROBO1, STAT1, PPIF, SLIT3, TPO, PIGP, LRRC8C, PLCB4, HDAC6, B2M, ATP6V0C, VPS35, POLI, TANC2, ATP2B2, LINGO1, STIM1, CREM, PRODH, KCNK5,
DES, SNX14, PRDX2, SOX3, CCR5, NOVA1, CNTN1, NEDD4, H4C7, KALRN, PTGS1, ESR2, MTO1, MED13L, CBLN1, CDKN2A, PYY, CD19, EPHA1, KATNAL2, WFS1, SEZ6, TRAPPC9, OTX1, NANOG,
GPR12, LETM1, CSMD1, H2BC21, DDIT3, PKM, KCTD16, MCPH1, SRGAP2, DRD3, LRRC4C, ZFYVE26, ADAT3, ERN1, LRRC8E, SLC7A5, HES5, TG, STIM2, NEUROG1, UBE2K, SEMA5A, NFIA, MRC1, HTR7,
HSD17B10, PTGER3, PROX1, POLR3B, STUB1, LAMP2, ACTL6B, BCL2L11, TRMT10A, SORT1, PCCA, ALG2, REL, FURIN, SIRT2, HDAC8, KCNH7, CTSF, GCDH, ENG, KLF13, DROSHA, GABRR2, EEF2, AGL,
SLC2A4, CDC16, MAP1LC3B, SRGAP3, VPS13B, KMT2E, QPRT, GYG1, GSDMD, TUBB, P2RY4, DDX3X, PHC3, PMCH, SOX5, EIF2B5, DAO, NOTCH2NLA, EEF1A1, PGK1, BDH1, ANO3, CSF1, SPTBN1, CAMSAP2,
GLRA3, TANGO2, FGFR3, HUWE1, GLI1, KCNA5, IKBKG, FCGR3B, SOX9, XBP1, PTPN5, AMY1B, EZH2, NAGS, PARS2, SMPD1, PRDM8, SOX6, GJA5, SLC25A1, MC4R, ERBB2, IDO2, SLC4A7, ENTPD2,
TCF20, POMT1, TAC3, KAT2A, AP4S1, PIGK, CTCF, DTNBP1, GJC1, LAMP5, MPP2, RGMA, RCVRN, ELP1, TRAK1, APAF1, PLXNA3, SPP1, COX4I1, HCN2, CST3, CNNM2, NR1I3, PCSK5, FOXP3,
ALG14, TRAF6, DOLK, PCNA, SLC38A3, TMOD2, ABCA7, UBE2S, ASPA, BHLHE23, CAPN1, GLP1R, FCGR3A, SERPINE1, PIGG, NETO2, ASH1L, NR4A1, NETO1, MGAM, IGF2, MPP3, TERT, GUSB, TET1,
YWHAZ, AGTR1, FOLR2, SLC25A4, TYROBP, COQ9, KIAA0319, CYP1A1, MICAL1, HSPB2, GMPPB, NOVA2, BCS1L, PIGY, PANX2, UGT1A10, FKBP1A, HP, ATP6V1B2, POMGNT1, HOMER2, SMARCA4, HAPLN1, KIF2A, LHX2,
FBXL4, HDAC11, CHRM2, MMEL1, EIF2B1, DNMT3B, FGF21, TBX6, ISL1, PCDH8, APBA2, CACNA2D4, ECHS1, CRY1, MYB, PGAP1, SETX, NR1D1, AADAT, AFF1, NOTCH2NLC, GSK3A, SGK1, PICALM, SYT4,
EPHB2, PTGER4, PTGES, LMNA, RPS6KA1, KITLG, C1QA, EHMT2, RDX, USP6, SUCLG1, NAGLU, YY1, RELA, PCDH17, DGCR8, TCF15, AGFG1, CADPS2, H6PD, SNAP29, IDE, PTK2B, PDSS2, CCL11,
SLC16A3, H2AC18, PPP3CA, ADRA2B, LRPAP1, F2R, ASMT, DNM2, OXR1, C3AR1, LMNB1, GABRE, CD86, SP1, AR, MAPK14, FAN1, KCTD8, PQBP1, NDN, SMAD2, SELE, H2AC20, POMT2, SLIT1,
MEF2A, UGT1A7, NNAT, SI, RRM2B, LIPN, UCN, SELP, ANO10, ENTPD1, RAPGEF4, UFM1, RBM8A, EIF4EBP2, ATF3, WNK1, EDNRB, APOB, CTTN, TPH1, RPS6KA3, GJA8, IGBP1, NKX6-2, CERS1,
DCDC2, NDUFV1, OXSR1, CALM2, MT1E, SLC8A3, LARS2, SRD5A3, BMP4, THBS1, REEP1, EIF2S1, ATXN3L, TRAPPC11, CHRM3, CLCN7, LRRTM2, NPY5R, PTPN11, CDK5RAP2, CD40, EZR, ATF4, ZDHHC8, CHI3L1,
ICAM5, GPR119, DPP4, PRKD1, ALDH2, TCF4, G6PD, ATP2B4, HCRTR1, SP8, COX10, MSN, HCLS1, TGFBR1, NRTN, LDHA, LIAS, IMMP2L, NCOR1, DVL1, PHACTR1, PCDH15, KRAS, FTSJ1, ADRA2A,
MAP1A, TLR9, NFIX, MKRN3, PRICKLE3, FKRP, PHOX2B, LMX1A, PHF6, NIPBL, KCNJ13, NRP1, BEAN1, EPG5, STK11, IL33, HLA-DRB1, UGT1A8, WDR24, CPLX3, S100A6, BRCA1, NRP2, SDHB, CRY2,
GSTM1, HLF, TMPRSS2, FKBP5, CSNK2A2, WDR59, FASLG, CAPN2, ABCC4, IFNA2, SERPINB4, AHR, NTSR1, KCNJ12, ARHGEF15, MUSK, APTX, HOMER3, FA2H, ELAVL2, HSPA1B, TJP2, DKK1, SRRM4, ALDH18A1,
UGT1A1, IL7, DHFR, MERTK, EIF2AK2, SLC16A4, TGM2, PTGER1, PDSS1, DAGLB, EFNA3, CHRNA5, LAMC3, HNF4A, AANAT, ITSN1, OMG, LYNX1, CELF5, IKBKB, NOP53, DPM2, ADRA1D, ABCA1, KCNIP4,
PTPRD, ASXL3, BCL11A, SLC20A2, TEF, CD163, SLC17A5, KCTD3, HMGCL, AKAP5, HLA-DQB1, NCS1, FGFR2, CALR, BANF1, NDUFB8, UGCG, UGT1A3, HNF1A, SLC25A13, SETBP1, TDO2, PTPRS, CLDN1, BAIAP2,
CACNB1, IMMT, GSN, MME, LHX1, EPB41, SRY, IRS1, ALS2, ASIC4, MIOS, KCNJ15, KCNH3, ATP2A2, ARSA, ASPHD1, CXCL9, KMT2A, BGLAP, TXNDC9, ABCC9, OCA2, LRP5, NOG, CYP19A1,
MAP3K5, KDM1A, LIF, PER3, NF2, ARF1, ME2, PFN1, BSN, MDH2, BRWD3, MMADHC, CDKN1A, NPPB, CDH1, GLI3, CADM1, MACROD2, NGLY1, DPM1, GNA12, AFP, SH3GL2, HPGDS, HNMT,
KMO, OFD1, PIGC, TAF1, GHSR, DCHS1, PRICKLE4, KCTD12, EPOR, PHF21A, COL18A1, TBCD, NR2E1, TK2, CHD4, USP9X, LMNB2, EIF4G1, DEPTOR, STMN2, IL15, ELP6, KIDINS220, MEIS2, ELP3,
GDAP1, DBX1, FASTKD2, ETFDH, MCOLN1, EEF2K, ABHD12, GYG2, ITIH4, XIAP, GNB5, SLC3A2, SERPINB3, ITGB1, NCKAP1, IL34, AMY2A, SUCLG2, TRMT44, SLC5A2, AASS, GZMB, IGF1R, TBK1, SERPINC1,
RTTN, VAPB, GABARAPL1, CHIT1, ACADVL, ATL1, NR2F2, GYS2, SLC46A1, SHC1, ATP7B, POU3F3, CD63, NKRF, GPR37L1, AP1S2, ALG11, UPF3B, NAPB, DENND5A, PIGB, LTF, GCLC, PLAUR, CTNNA3,
MEF2D, SCO2, LIN28A, SLCO1C1, WNT3A, SLC38A2, CTBP1, TBL1XR1, GOLPH3, WNT1, SMAD3, SLITRK1, GPAA1, CAMKK2, CYP11A1, A2M, CNTN5, PPIA, HMGCS2, APOA1, MAPRE3, MYBL1, RRAGA, IFNA17, SLC13A3,
SRGAP2C, EN2, UGT2B17, UGT2B15, GABRQ, TEK, STAMBP, KCNS3, NLRC4, SDHC, RANBP2, SLC2A2, TRAPPC6B, SLC8A1, ACAD9, HRH2, KLHL17, RAC2, SOCS3, PCNT, C4B, FKTN, ANGPT1, CLDN7, GABARAPL2,
CXCL13, SLC1A4, MFGE8, LONP1, FLT1, SLC6A9, ITPA, SOX11, SYNE1, PEX7, SLC25A14, GRID1, MBNL1, CCND2, CTSL, MARS2, WNT7A, GLS2, JAG1, PIWIL4, OPN4, GOLGA2, MOBP, GPC4, APOH,
XPR1, UGT2B4, FOXRED1, PTF1A, DCLK2, ATP1A4, COQ6, PANX3, LHFPL4, OTC, PIKFYVE, LEPR, KATNB1, UQCRC2, KCTD17, SLC19A2, KCNG1, SLC38A1, ARFGEF1, WAS, EIF4A2, GMDS, SERPINA5, GATAD2B, RASGRF1,
DPAGT1, IFNA4, KMT2D, NPY1R, PUM1, GCK, ZC4H2, SMAD4, PPFIA3, ACTG1, RACK1, CALHM1, MDM2, IFNA13, PIWIL1, VDAC2, GBX2, PDHX, AGRP, HTR6, PANK2, MEGF10, ATP2C2, SIN3A, RUNX2,
CTSC, CHL1, LRP2, DRD5, LDLR, PDE6B, IFNA7, SIM1, IFNA6, PPP2CA, AQP7, UNC79, CSPG4, SLC22A5, CLDN11, IFNA16, CPNE6, TUBA4A, JRK, MAP1S, BSCL2, TOMM40, RGS14, SLC8A2, CXXC1,
IFNA5, SIX3, IFNA21, PPP1R3D, IFNA8, IFNA10, IFNA14, RGS7, TRPM2, HNRNPH2, CHD3, C1QB, SNAP91, ALDH3A2, CD59, MAPK8IP3, LGALS3, PPARD, GLS, DCTN1, PON1, ELN, PGAP3, AHCY, PDGFB,
SLC5A7, SRF, NDUFS2, ARL13B, HCAR1, DHODH, D2HGDH, SYNJ2, LHX8, PLA2G4A, HRAS, AKAP9, STXBP5, S100G, AIM2, HNRNPK, SALL1, RND2, VCL, INA, NDUFA1, MAPKAP1, DMXL2, AMY2B, TSPEAR,
NDUFA9, RNF213, NDUFS1, YARS2, SAG, MCF2, CDH10, PCP4, SCNM1, SPTB, CACHD1, ADAM17, APBB1, GNAS, HAP1, TLR7, SEMA3C, GSG1L, SOS1, HSPBAP1, EPHX2, HAAO, SHROOM4, VGF, RGS19,
KANK1, JPH3, PTBP1, HRH4, SERPING1, SPG21, SLCO1A2, CLPP, FZD9, SEPSECS, MYRF, AKT1S1, CACNG4, OPA3, POLR3A, KHDRBS3, DSCAML1, WARS2, C1R, RERE, PROM1, AVPR1A, OGA, NCF1, NOX4,
SLC5A3, HIRIP3, PLXNA1, SERPINA1, MRPL58, KIAA1549, NOP56, SUCO, CD274, KL, CELSR3, SEMA3E, NUMBL, RNASEH2B, MARCKS, AQP1, NAPA, GDF1, ALOX5, IGFBP3, PUS3, GNAL, ZIC1, NPPA, FBXO28,
P2RX6, VPS53, RORA, CSNK2A1, REM2, SLCO1B1, IL3, RIPK1, SNTA1, ACADS, KIFBP, SYNPO, EEA1, C5AR1, QKI, CLTC, TGFA, CNTN3, MPDU1, TXN2, RAPSN, ACMSD, SLC12A3, RAPGEF3, TPK1,
PIEZO1, PPRC1, ERC1, RRAGC, VPS13D, CYP2C18, ASNS, CFH, SLC38A5, PDPN, RAC1, SERAC1, GOT2, PGR, FTO, NKX2-2, MYO5A, TTBK2, FNBP1L, RBPJ, CDK2, EPB41L1, CAPN3, KCNA10, TXNIP,
STARD13, CBR1, SATB1, DHFR2, ORM1, TDP2, ATP6V0A2, VAC14, SLC25A20, TGFB2, PCCB, CC2D1A, OPTN, KCNS2, TSEN34, TSEN2, ORM2, ATP1A1, TXNRD1, MARF1, IGF2R, SLC4A5, KCNH8, ANKK1, AP2M1,
PTN, TYR, RTN4RL1, TMEM70, GLYR1, WASHC5, HTR1E, CLCN5, SEMA4D, MOCS1, BICD2, GPR88, TUBGCP6, CHRNA1, COQ5, SPI1, WDR45B, SGSH, SESN3, AP3B2, PROS1, KCNF1, HSP90B1, KIT, HTR3B,
HSPA9, PTCH1, CTSA, WDFY3, RPH3A, VPS26A, CNTNAP5, SMARCC2, FLNC, NFE2, DOCK6, SCG2, PYDC1, CDK1, FGF1, MRS2, GFM1, PLAU, SLC39A8, SLC30A1, KAT6A, CD9, TRAPPC6A, RAB3GAP1, KCNK13,
NSF, DAPK1, APBA1, PRKG1, KCNU1, SUMF1, HAPLN4, CEP290, C1QL2, DPM3, KCNAB3, YWHAH, SLIT2, POLRMT, TCHP, NGEF, P2RY11, HSPG2, KYNU, NDUFV2, CRMP1, AMT, DUOX1, ALG3, ENTPD8
